transmembrane receptor protein tyrosine phosphatase activity
Macaca mulatta, Gene Ontology annotations

Combining with a signal and transmitting the signal from one side of the membrane to the other to initiate a change in cell activity by catalysis of the reaction: protein tyrosine phosphate + H2O = protein tyrosine + phosphate.

Identifier: GO:0005001
Parent terms: is a protein tyrosine phosphatase activity; is a transmembrane receptor protein phosphatase activity
Aspect: molecular function
Evidence codes: IEA electronic annotation

Genes annotated directly: enables, IEA (8):
- PTPRZ1 (protein tyrosine phosphatase receptor type Z1)
- PTPRM (protein tyrosine phosphatase receptor type M)
- PTPRG (protein tyrosine phosphatase receptor type G)
- PTPRF (protein tyrosine phosphatase receptor type F)
- PTPRC (protein tyrosine phosphatase receptor type C)
- PTPRD (protein tyrosine phosphatase receptor type D)
- PTPRT (protein tyrosine phosphatase receptor type T)
- PTPN6 (protein tyrosine phosphatase non-receptor type 6)
